regulation of B cell receptor signaling pathway
Bos taurus, Gene Ontology annotations

Any process that modulates the frequency, rate or extent of signaling pathways initiated by the cross-linking of an antigen receptor on a B cell.

Identifier: GO:0050855
Synonyms: regulation of B cell receptor signalling pathway; regulation of B lymphocyte receptor signaling pathway; regulation of B lymphocyte receptor signalling pathway; regulation of B-cell receptor signaling pathway; regulation of B-cell receptor signalling pathway; regulation of B-lymphocyte receptor signaling pathway
Parent terms: is a regulation of antigen receptor-mediated signaling pathway
Regulates: regulates B cell receptor signaling pathway
Child terms with annotated genes: negative regulation of B cell receptor signaling pathway (7); positive regulation of B cell receptor signaling pathway (3)
Aspect: biological process
Evidence codes: IBA biological aspect of ancestor; IEA electronic annotation

Genes annotated directly (4):
- LYN (LYN proto-oncogene, Src family tyrosine kinase): involved in, IBA
- GCSAML (germinal center associated signaling and motility like): involved in, IEA
- GCSAM (germinal center associated signaling and motility): involved in, IEA
- CD19 (CD19 molecule): involved in, IEA

Further genes annotated to more specific terms (9):
CD72, GPS2, LPXN, CD81, PRKCH, NFAM1, HMCN2, CD5, FCRL3
